negative regulation of MHC class II biosynthetic process (GO:0045347)
Mus musculus, miEAA, GO Annotations indirect mature

microRNAs (18):
mmu-miR-3093-5p, mmu-miR-223-3p, mmu-miR-155-5p, mmu-miR-677-5p, mmu-miR-3102-3p, mmu-miR-9-5p, mmu-miR-126a-3p, mmu-miR-17-5p, mmu-miR-466m-3p, mmu-miR-27a-3p, mmu-miR-15a-5p, mmu-miR-126a-5p, mmu-miR-466f-3p, mmu-let-7e-5p, mmu-miR-466o-3p, mmu-miR-136-5p, mmu-miR-466l-3p, mmu-miR-324-3p
